Relations of Homo sapiens CPPED1 in curated interaction databases, through Pathway Commons

CPPED1 interacts with AHNAK2 (BioGRID) [PMID 35831314]; ALDH1B1 (BioGRID) [PMID 35831314]; C10orf88 (BioGRID) [PMID 33961781]; CACYBP (BioGRID) [PMID 35831314]; HNRNPA3 (BioGRID) [PMID 35831314]; HTRA4 (IntAct/BioGRID) [PMID 31470122]; MCM2 (BioGRID) [PMID 25963833]; NARS1 (BioGRID) [PMID 33961781]; NEK7 (BioGRID) [PMID 35831314]; PFKM (BioGRID) [PMID 26344197]; PICALM (BioGRID) [PMID 26344197]; POT1 (IntAct/BioGRID) [PMID 21044950]; PRDX3 (BioGRID) [PMID 35831314]; PTPN11 (BioGRID) [PMID 35831314]; SEPSECS (IntAct/BioGRID) [PMID 26186194, 28514442]; ZRANB1 (BioGRID) [PMID 35944360].